BEH4 binding targets
Arabidopsis thaliana, Plant Cistrome DAP-seq (O'Malley et al. 2016)

Family: BZR
Product: BES1/BZR1 homolog 4
GEO sample: GSM1925155
Assay: DAP-seq on native, methylated leaf genomic DNA
Peaks: 5147
Target rule: peak summit from 1,000 bp upstream to 200 bp downstream of the gene start

Genes with a peak near their start (2246):
AT3G61678, INT1, DGR2, UBC18, AT1G23750, TET2, IPT1, AT5G64880, AT2G41400, AT5G39535, SAL1, XK-1, LCD1, AT3G03280, AT1G07500, DFR, RPT1A, AT5G42092, HVA22A, AT2G38905, NAI1, AT5G07730, AT1G74510, PHS1, AT4G28088,
AT1G18940, LSU3, AT1G19970, AT5G44590, ERD2, PRN, NS1, BMY3, AT4G26820, TOZ, RD20, bZIP3, GTE3, AT1G03030, APTX, AT2G45300, MEE31, MCA1, AT1G03990, SDF2, AT1G66553, AT5G13770, AT2G33705, AT5G40340, VPS41,
AT1G19140, AT1G15740, CP12-1, CRR2, AT4G16155, AT4G22120, AT5G18470, AT4G39040, AT1G77680, FLA8, SS1, AT3G09570, Cpn60beta3, AT1G20180, SKIP2, MAN7, MAF3, AT1G29790, AT5G04920, AT5G11620, GAMMA-VPE, WRKY75, CYP96A2, JAZ6, AT5G03990,
HVA22D, VAMP712, AT5G67220, AT2G42040, UGT75B1, ATP-PRT2, AT2G39860, MIPS2, EMB3126, GolS1, AT5G41380, AT3G07250, AT5G01734, ACYB-2, FER4, SAT32, AT1G79100, AT1G80250, AT1G04290, CAP1, JKD, AT3G09500, AT1G12150, SIG4, AT5G02420,
AT2G34620, AT3G17750, OFP4, iqd21, BZIP60, NUDX14, AT1G27050, AT5G52980, AOC2, AT5G01740, AT1G80245, AT3G08762, FBW2, NTMC2T5.2, GIF3, MS1, AT1G30130, RALFL2, AT3G05440, AT3G11450, RAD23C, AT2G01130, AT5G21110, HOG1, MKK10,
ABCG2, AT3G21320, ckl12, AT4G12130, AT5G10080, AT4G17930, LHCB4.1, AT3G45230, PDC2, PPa4, KUP5, AT2G45720, AT1G31270, AT3G11150, AT5G62130, AT5G24750, AT4G29420, CRF6, AT3G18350, AT1G32690, AT3G62530, PTAC17, AT5G40750, TOR1, PUB19,
AFP2, PAH1, AT3G60730, AT1G64150, EXO70H3, GBF1, CRA1, SEP1, PRORP2, SLK1, ALY1, AGL44, AT3G18360, AT3G27970, GAUT3, ABCG33, AT4G28140, AT5G04000, AT2G44360, SIP3, AT5G67410, AT4G01865, CBL9, AT3G45110, AT3G12502,
AT1G60460, AT3G08640, AGP2, AT5G10950, IAA11, CHR4, AT4G28290, AT1G69340, AT2G43120, HSFA2, DAW1, CMT2, AT3G53668, AT5G39570, AT5G53540, AT1G75060, AT1G52325, KCO2, GLYI7, ACR6, MIR777, RPAC43, AT1G23120, AT4G19380, AT3G55900,
AT1G14940, BRG2, GH9B8, AT3G06280, AT5G54365, AT3G42725, ALG3, AT1G74290, AT3G55640, AT2G34150, ATH13, CHX12, AT5G57123, scpl16, AT3G56580, ABI5, AAE3, AT1G11960, MYB19, ICK1, NodGS, AT3G49810, AT1G64142, AT4G24100, PID,
AT3G07185, SYP23, AT5G64430, AT1G67785, AT5G43770, AT1G07470, AT1G48405, AT1G72020, BRU6, PDCB4, LCR60, AT3G54802, AT4G19820, AT2G42750, AT5G56980, PGLCT, AT1G75000, ROC1, AT3G03626, AT1G75590, LCR44, GSTU1, WRKY43, AT5G35525, AT1G73160,
AT1G27670, LBD31, AT2G40460, AT2G48000, AT2G20805, AT4G16650, AT1G48840, AT1G02575, AT1G14330, AT1G19060, GBF2, WRKY7, AT1G76290, AT1G21975, UNE7, AT3G57890, FEI2, AT2G46520, AT4G17453, AT5G43100, AT3G09590, AT2G38970, AT1G19660, RTFL15, AT1G71080,
AT4G23490, AT5G15430, CKX5, ATB' ALPHA, FBA5, AT1G69800, APC3, AT5G42591, IPT6, AT4G18680, AT2G05790, AT3G45450, AT5G37910, CBF1, AT5G06970, AT5G51360, AT5G17795, FC2, AT5G60930, AT4G24710, AT1G05060, TIFY7, AT3G53690, AT2G32020, AT3G59440,
AT4G26770, UMAMIT24, GulLO5, AT1G18950, AT1G69330, TRP1, AT1G18460, PIPK10, AT2G02160, AT3G15357, ARP8, AT2G46930, AT4G22620, AT4G21300, AT2G46550, TOC132, LigB, AT4G17280, AT1G28390, GR1, AT4G14300, AT2G38350, TRFL5, AT4G21010, G3Pp4,
AT1G15170, AT4G00840, AT5G49280, AT3G54460, AT2G05786, VAT1, UCP2, ASL1, AT2G44920, HHP2, AT5G53045, ACR1, BUB3.1, COR27, PDH-E1 BETA, ORTHL, NAP1;4, AT1G06610, WAVH2, AT4G25719, LPP3, UP6, KINESIN-12B, DDL, AOX2,
AT3G07030, SEP3, AT5G49610, AT4G10845, AT4G15470, AT1G04320, AT5G47420, CBL10, CH1, AT3G11770, AT2G18340, AT1G12130, PSB28, AT5G10740, CYCD3;3, UBP13, AT5G58930, CYP86A7, RTFL16, AT3G51750, AT4G35200, PSY1, AT3G55570, AT1G02350, AT1G53800,
CBF4, AT1G55220, FIM1, BARD1, AT5G13900, MIPS3, AT3G05500, AT3G12010, AT4G19430, AT2G17500, UGT85A5, AT1G70020, AT5G50230, AT1G04670, AT1G15590, AT3G20720, AT4G00030, AKR4C10, MKP2, ANTR2, LEA18, AT5G58150, CYP705A23, PRIN2, RRTF1,
RABA1i, AT2G42970, AT4G18950, UVI4, AT3G52302, AT1G72820, S6K2, AT1G66760, AT3G58220, BGAL17, AT1G28680, HAT14, NAC014, AT4G40011, AT2G45434, AT2G36650, AT3G52955, NPX1, AT5G47530, AT5G14710, AT1G68440, TIFY8, ERD9, PUB4, HB26,
AT3G12180, DIN11, GAMT1, AT5G61520, AT1G02890, AT1G12160, AT5G57785, AT1G16220, PMD2, AT5G61345, AT1G06135, AT1G22800, HB17, AT4G17420, AT1G15330, AT4G18660, AT1G20890, AT4G32272, AT5G04250, AT2G35820, AT1G46696, AT3G44100, NMD3, MFP1, AT3G63233,
AT2G03700, AT3G18880, SDR5, AT3G48230, AT4G35850, ENOC, AT3G13740, OFP8, AT3G13180, AT1G48830, AT4G22180, FER3, AT1G50000, AT1G60200, AT5G20670, ABR1, SCPL49, AT3G17520, AT1G19110, AT1G15830, MIR167c, AT4G23820, AT2G41160, AT3G17740, AT2G01920,
PDS1, A/N-InvB, RARE1, AT1G23110, AT5G53010, MUR3, AT5G14011, GC5, AT4G22320, AT5G48130, PUB26, GPX8, ABCG16, AT1G67365, RABA4B, AT5G09940, KAI2, COR15B, AT3G25716, GEA6, BAM2, PAB1, AT5G10745, GulLO3, AT4G03340,
AT2G12190, AFP1, TAR1, EXO70H4, AT1G15770, SS3, NADK2, AT5G24155, AT1G50510, AQI, GPX6, AT2G42940, PAO2, AT5G42290, AUR2, AT5G38400, RLP43, PHS2, LAX3, AT1G17330, AT4G29970, WRKY47, RSH3, AT1G71695, AT5G63500,
AT2G43480, AT5G16140, AT2G44330, AT5G09560, AT3G14172, POR C, AT1G03982, MIOX1, SDH2-3, ERF12, SHH1, AT5G53720, AT2G19180, BZIP28, AT4G12840, AT4G00872, AT5G02720, AT5G02730, cycp3;1, PAKRP1, AT4G11730, GAMMA CAL1, AT3G53600, AT3G54100, AT1G15290,
ABCA7, AT1G72190, SOT18, AT5G07315, CRT1b, AT1G15320, AT2G17070, AT1G57540, RABA5E, AT1G03687, AT4G35110, CYP96A15, IAR3, AT5G66090, AT1G75050, AT5G56070, AT4G33840, RPL23AA, AT4G25930, AT3G13680, AT1G80865, AT1G03610, AT2G17350, AIR12, AT1G07740,
AT2G36280, DIP2, AT3G09690, RHD3, AT2G45685, AT2G30766, AT2G22340, SMO2-1, CNX3, AT3G62097, AT1G14950, AT2G18540, AT3G63480, LRP1, HTA8, AT5G40250, RVE8, MKK9, ENP, ABCF2, AT5G64870, AT4G31070, AT3G59650, AT3G27968, BZR1,
AT1G12250, FUG1, AT2G16240, AT4G39986, RAD23A, AT2G36030, AT1G73860, AT3G02480, SKP2B, AT2G45315, LPA3, AT5G67460, BEE1, EDA12, AT5G57300, AT3G62970, PUR4, MYB83, KPL, AT5G08680, AT3G11930, MYB56, PSB29, AT3G22100, AT2G36885,
AT2G12875, AT4G09432, DGR1, BLOS2, TROL, AT3G22450, BAT5, NAS2, PSBW, RAB28, AT1G06590, AT4G17720, ESE1, SWEET14, CO, SQD1, AT2G08986, AT5G45280, AT4G08039, NHX2, PIF7, AT5G57310, AT3G55240, AT3G29310, CSLG1,
CAX7, AT3G57570, UGT85A7, ALDH3H1, VTI1B, AT5G61880, AT1G76240, AT3G59490, MPK7, AT1G16210, AT2G22241, AT5G51740, LUP2, RABA2b, YUC8, AT4G16400, EDL3, PUB43, GGT1, AT1G78990, TBL41, AT4G01575, AT4G14530, AT4G31115, SLD1,
ABS2, AT1G49460, AT1G19320, AT2G40860, AT2G38610, RKF3, AT1G80230, ROC5, AT5G04090, CHY1, CYP83A1, AT5G44720, AT5G24710, PFL, NF-YB2, EMB3113, LIL3:2, AT5G12930, CIPK18, AT5G61530, AT4G23432, RGP2, MBD13, AT3G20710, AT2G23100,
bHLH38, AGL14, AT3G15780, AT3G44160, AT4G07666, AT5G65300, AT1G07175, ILP1, GAE3, AT5G16420, VPS35A, NCED5, MIRO2, PEX22, AT3G59765, AT4G03200, PLMT, AT5G66580, AT1G55230, AT3G48515, AT1G14970, AT2G03470, LSM3B, AT5G22580, AT5G05965,
FD4, PAO3, AT2G17080, AT2G42270, MYB114, AT5G13240, PEI1, AT1G02990, TSB2, AT3G56330, P58IPK, GSTU9, AT1G20670, COL2, AT1G25240, AT3G49630, AT5G36920, SBP2, AT1G65900, PDIL1-3, PYL7, AT4G25580, AT4G38670, FRI, AT5G03140,
AT3G03290, AT5G18755, AT4G37220, AT1G55365, SYP52, FBH3, AT4G11213, AT2G30480, PUB25, MSRB4, AT4G30240, AT4G13790, SWEET13, AT1G56130, MYB85, TTN10, UGT73B5, ATOEP16-2, UNE1, HOS3-1, NUDX19, SPDS1, AT1G67792, SRS4, AT1G28820,
FBS3, NDF5, AT5G45690, AT3G50990, AT2G14800, RCA, AT3G15290, AT5G66800, AT5G08075, AT2G43320, BI1, AT1G14020, AT3G09490, BTI3, AT3G04640, AT2G46170, SP1L4, AT1G26795, AT4G38060, MIR164b, NAD-ME2, AT2G31130, AT1G77030, FBP, AT2G20250,
LOG6, AT5G10070, AT4G16140, AT3G44713, AT3G58180, AT1G55175, ARPC3, AT1G80120, AT3G18210, TPR7, MSRB1, AT1G65570, AT5G60940, MYB34, AT4G29103, AT3G06220, AT1G70480, AT3G03620, AT1G74448, AT4G25260, AT2G14870, AT4G18920, AT2G47350, AT2G22600, AT5G10010,
AT5G18350, AT2G33847, AT3G17530, MIR156h, SETH3, PAI2, AT1G77940, YSL5, AT1G44180, TZP, UGT75B2, CYP79C1, AT3G15460, PLAT3, MPK5, IPK1, BEH1, AT5G38780, RHD4, AT3G10595, AT3G06780, PYL3, AOR, AT5G15420, IP5PII,
CNGC15, PDLP4, AT2G03740, AT3G05260, AT4G16970, ftsh4, AT5G21960, AT4G14020, ATAF1, AT4G37480, AT5G42950, AT1G50440, AT4G33980, AT4G22730, ROPGEF4, AT4G15955, AT1G52342, AT5G37710, AT5G19810, AT4G09120, PMSR4, AT3G05460, AT2G27180, GLYI8, AT4G30500,
AT3G27809, KPHMT1, AT1G19980, AT1G73885, HA3, AT1G63720, AT3G18215, AT1G06010, AT1G77060, AT3G15520, AT5G02740, AT3G54804, BAG7, PIRL9, AT1G18900, AT4G24090, AT1G09520, MTACP-1, PYL5, AT1G78030, AT1G57600, AT4G34480, AT1G70270, AT1G25420, ALD1,
MIPS1, AT2G32415, RHS6, AT4G16510, PIMT2, rps15ae, AT4G35589, TH1, BHLH92, AT1G71090, AT1G24060, TKL, AT5G11980, AT3G45310, CSLG2, AT5G62710, AT5G49120, AT3G56360, CRT3, AT5G08670, GTG1, FAP1, AT1G07985, AT5G20190, AT3G24130,
AT1G67856, AT1G14010, AT4G26910, AT1G22320, ORA59, LHCA4, AT1G77100, AT5G11680, AT5G01320, AT2G28625, AT4G23103, AT4G39952, AT5G06980, AT3G59052, AT5G59960, AT3G02960, HKL3, AT1G30580, ELF5A-3, IAA7, PLS, AT4G04650, AT3G58640, AT3G18570, AT3G27420,
XTH9, LpxA, EDM2, CLS, AT3G49540, BIM2, HMGB4, RDM1, PHYB, AT4G11910, EIF4G, EIF3B-2, AT3G51400, AT5G51055, AT1G09665, XERO1, AT5G18180, AT1G67590, AT1G70650, AT1G11930, AT4G36370, AT3G08990, GRF9, AT5G18250, AT1G01500,
LBD16, At17.1, RKP, RbcX1, AT1G64618, AT1G50050, CYCP2;1, SWEET16, AT5G47210, LPR1, EPC1, AT3G51360, AT1G05840, AT1G65920, AT5G47180, AT2G46787, AT3G15640, SRF4, AT3G05130, AT1G50220, TRZ1, AT3G03845, AT3G56320, DWF5, BAG1,
AT4G18810, CPSF100, FLA18, AT2G34990, AT3G46540, AT5G16210, AT2G04046, AT2G03810, AT3G08910, AT2G40120, ERF-1, AT3G50800, AT4G16500, MAPKKK17, PAA2, ANN5, AT1G53542, AT1G79470, YSL7, WOX4, AT3G02320, AT1G53163, AT3G09480, GSTF3, AT1G05340,
AT2G39170, AT3G14890, AT1G74770, FER2, AT2G05910, PP2-A13, AT5G28500, AT3G06868, AT4G16146, CAMBP25, PSBR, AT2G17680, AT2G05753, GBF3, AT1G15180, AT5G15265, AT1G11970, AT3G24518, AT3G20820, VSR1, AT2G21510, AT3G17770, ALB3, PMH1, KEA3,
AT4G28085, AT2G46535, AT3G11110, AT4G22592, AT3G60410, LACS8, AT4G02360, CLPB4, PRA8, PSBP-1, HAC1, AT4G34540, ASG4, AT2G17360, AT4G10940, U49.1, CPK15, AT2G29180, LGT9, AT5G47610, AT5G21100, AT4G19730, PEN2, RHL2, TUA4,
AT2G42150, AT3G49796, AT4G40070, AT5G01260, AT1G62305, CHR1, HAC12, MTM1, LGT8, FLC, AT5G54970, AT2G42950, AT2G23440, ASG2, MIR847, WRKY42, AT5G60000, FdC2, AT5G47380, AT1G33610, AT5G18910, OPT3, LHCB6, SAR1B, AtS40-3,
AT5G16800, AT1G14240, AT1G03180, MEF29, KNAT4, RPS5B, AT4G21930, APPR6, IAA30, AT4G11985, AT2G44660, AT5G14370, PBP1, AT3G21470, AT1G23710, ABCG35, BGAL16, AT2G29605, AT5G49560, AT3G03320, SEC, KDTA, DFB, AT1G54870, AT3G12000,
AT1G72100, PP2A-2, AT3G06750, AT1G16740, AT5G51340, UGT76E1, LCAT3, PSB27, SPD1, SAMBA, HTB2, Y14, AT2G43140, AT1G54860, PEX10, AT1G18360, AT2G25890, CSY3, AT1G11480, SOS1, AT2G45610, AT1G53790, AT1G27710, AT3G04470, CYP707A3,
AT3G52230, AT1G31710, AT1G14205, AT3G10415, AT3G56350, AT2G29660, WRKY51, MYB12, AT5G49435, AT3G16010, FAB1A, BAM5, PP2-B5, APS2, YUC10, TPPF, AT3G61825, NTMC2T6.2, AT1G53100, AT5G64710, ABCE3, DGD1, PSAE-2, SHM3, AT5G52530,
AT3G13880, AT3G45730, AT4G40065, AT3G15250, ETFQO, AT1G33590, CIPK12, AT4G25660, AT4G39630, AT5G49760, AT2G16245, AT5G01170, AT3G54130, AT3G48070, AT2G20710, AT5G44540, AT3G25715, NG1, AT4G33970, MLO4, CAD5, AT4G15460, AT5G12090, TKI1, PBRP,
PRA1.A2, AT2G42640, AT5G03285, AT1G64460, PYL2, TTG2, SHOT1, ARLA1C, CAX3, AAE5, IAA5, ATSBT5.2, AT5G41170, AT4G35670, AT1G33360, TPPI, AT3G15534, AT3G54360, PP2-B15, AT1G11470, AT5G36210, WRI1, AT3G18120, ATBRXL2, AT3G15240,
AT4G15140, RABG3d, WRKY12, AT5G55135, AT5G01200, AT2G14850, AT1G33612, BUG22, AT5G39560, AT3G60090, SDS, TIM9, AT4G37850, AT5G50361, AT5G33399, AT3G62380, IRX14, UGT85A2, AT4G19010, AT3G56370, AT5G40382, PMD1, AT3G53170, AT1G26930, AT4G01245,
AT5G54370, RKD4, AT5G14130, AT4G31080, AT5G18460, AT4G29090, BRG3, AT1G70640, AAH, AT5G05250, LBD20, AT5G33406, AT1G06620, AT1G33290, AT2G29654, EXPB2, SKP2A, AT5G24980, CPSUFE, UPF3, AOX1A, AT1G53935, AT5G10290, CLE26, MDA1,
AT5G18320, SWN, AT5G13920, AT1G75170, AT3G22670, AT1G61910, HMT3, AT2G22530, AT3G13130, AT5G18200, OFP15, AT1G27990, SWI1, TT4, GT2, AT2G45290, ABCG22, LEA4-5, ABCB21, AT3G58450, HSC70-1, AT1G27461, SIP4, AT3G29305, AT4G11876,
GSTU13, ABCG7, AT1G21440, AT2G16980, AT1G33170, AT2G21380, AT2G40745, AT3G17680, CYP709B2, AT1G03280, AT1G13230, AT3G63070, AT5G53710, ACS11, AT1G54095, AT4G32760, AT3G60340, IMPA-9, AT5G48775, AT3G05600, QSOX1, AT3G26440, ENODL16, AT4G14290, ABCF1,
LBD13, PUCHI, AT1G50060, AT5G37070, AT1G55615, AT1G24320, PUB29, AOC3, AT1G32760, AT1G67300, ABIL1, AT2G45630, NP3, AT2G40310, CYP90D1, AT5G18450, AT3G10510, CNGC19, AT3G05950, PP2-A15, AT3G50850, RNR2A, AT4G17940, UGT73B4, AT5G43870,
AT3G48510, AT5G65950, AT3G07350, HIPP27, U2AF35B, AT1G07440, AT5G18920, AT5G02580, AT5G52990, PRP1, JAZ7, AT1G15600, VIM1, GA1, AT3G12012, CESA10, AT1G59860, AT1G12630, PP2CA, AT1G09480, AT1G78410, AT1G19310, FHL, GUN5, GSL1,
AT3G48800, AT3G62528, AT1G12570, AT1G06120, PP2CG1, AT3G24929, CSLG3, GATA1, GATA12, AAPT1, AIB, LBD39, PI4K GAMMA 4, DABB1, AT5G02220, AT5G52070, AT3G06895, U3B, STZ, AT4G16660, PLDP2, UGT85A3, BBD1, AT5G59330, TBL2,
AT1G15030, AT3G03890, AT1G65690, TPR15, AT3G58440, AT3G51450, AT3G62160, AT2G39240, TPR4, AT5G65370, smB, AT2G46000, AT3G54160, LCR31, AT1G59950, AT1G62220, BGLU43, AIRP2, AT4G00810, ACR8, SDG40, TOPP3, AT3G50380, AT4G21910, AT3G25880,
BS14A, AT1G48360, CYSA, AT2G24700, AT5G13140, AT2G45910, AT3G50337, AT1G05835, AT3G11630, CYP81D6, PYL11, AT5G08505, AT1G30630, AT4G14270, AT3G51180, AT1G55265, NOXY2, AT2G38025, AT1G06000, AT5G56380, RNEE/G, AT1G16022, AT1G15175, AT1G77420, PEX3-1,
AT3G19500, AT1G24147, GRH1, BBX27, AT5G48060, AT3G20360, CHX20, AT5G28262, MEE65, SAP10, AT3G07260, AT3G05160, AT3G08636, AT5G65920, B120, AT4G39404, PSBO2, AT3G27400, AT5G09995, MIR164a, AT1G53010, ADK, AT5G22970, SK13, AT4G01671,
AT2G21780, AT5G50801, AT1G04425, RPE, AT5G54300, AT3G63210, TBP1, PUM20, AT3G50350, AT1G64210, AT4G14260, JAZ3, POP1, STE14A, AT5G05240, PSAT1, AT2G46640, CSP3, LTP3, AT5G19950, FAR1, EB1B, HRB1, AT2G35220, ABCC5,
ABCC2, AT3G16350, AT1G72500, AT5G37900, AT3G60690, AT3G15280, AT1G67020, AHL18, AGL99, GA3OX2, AT3G62260, HL, AT5G60560, AT1G51400, SIP2, AT2G44400, AT3G12590, GAPCP-1, AT5G46417, AT1G02040, AT3G10260, AT4G16550, AT1G72210, AT2G44320, BTI2,
AT4G11216, BRM, OLEO1, dNK, AT1G77090, AT4G29410, AT1G44820, AT2G25460, AT4G39130, AT1G67510, UBQ10, AT1G75460, bHLH11, ATP3, AT2G41312, AT1G09500, AT4G40000, AT5G55860, TET14, LSF1, AT2G35840, ATGSTF13, AT1G20870, AT4G01860, NUDT16,
AT1G74780, PLP9, GPAT7, AT5G11420, SUT4, HHP3, MEE40, AT2G46493, AT2G33190, AT4G22870, AT3G52470, AT5G58160, AT5G56190, AT1G73920, AT5G44310, AT3G17250, AT1G72030, AT3G21600, NAGK, AT2G36630, AT1G60610, DREB19, SOS5, BETA-TIP, AT3G53370,
AT5G10990, AT3G02100, IPT7, AT1G21050, MPK9, AT1G05870, AT2G37478, CAT7, PGM3, AT2G18680, AT3G27480, AT4G27415, AT4G30310, AT5G02811, MIR845a, AT1G77200, AT4G18255, AT2G30630, AT3G61715, AT1G79770, AT1G15045, AT1G75140, IDH-V, THH1, AT1G07660,
GSTL3, AT2G38544, AT3G52220, AT3G01060, TUA2, AT2G43018, VIM5, FAF1, PIL2, AT4G23420, ERD15, BON3, BEH3, NAC019, AT1G24330, DYL1, AT2G25780, AT2G21130, AT4G15120, AT1G14160, TIFY10B, ERF2, AT3G02390, AT3G18362, AT1G77093,
AT2G41710, AT3G46450, AT1G09483, AT2G01275, MIR164c, AT5G26680, AT5G22470, AT1G79090, AT5G07360, AT3G04860, AT5G66080, AT1G04540, MYB116, CBL1, AT1G04985, NF-YC2, AT1G47970, AT4G21020, AT1G05170, NF-YA2, AT3G48660, KIN2, AT1G62950, AT3G59500, ITPK1,
RD26, AT2G26200, AT3G11590, AT5G24830, WRKY39, AT5G66050, AT3G19274, AT5G61820, MBD7, VRN5, AT3G55910, MIR396b, AT1G76380, AT3G47341, AT5G37350, AT2G03130, RGLG3, AT1G73480, HIS1-3, SDH2-1, AT5G05985, PP2-B11, AT1G77700, HCF106, GH9C1,
AT5G46420, ABCB14, PSAE-1, AT1G23070, TLP-3, ARP5, ST2A, SLK2, AT2G34590, AT2G34186, AT1G31410, AT5G25790, AT3G48550, AT3G46910, AT2G44430, AT4G00700, PDAT, AT5G52430, NAC102, SMO2-2, HCF136, AT5G15950, AT2G28490, SDE3, MIR168b,
AT3G13510, AT3G08630, AT3G21945, AT2G38900, ftsh10, TPS7, AT1G19860, SmD3, AT5G49100, OPR1, YSL6, EMB1270, AT5G45700, TPS2, AT3G30300, AT3G05510, AT5G47360, LP1, NYC1, AT3G21781, AT3G44704, SAMDC, AT5G54520, AT1G16850, AT5G64220,
SKIP16, AT5G53820, DES-1-LIKE, BRH1, CIPK15, AT3G54366, AT2G37240, AT4G33467, GRF3, AT3G61420, AT1G68110, CLPB3, IRX14-L, AT3G08930, AT1G78150, GTL1, AT5G50100, AFP3, YLMG2, AT1G65110, AT3G52110, AT1G30260, AT3G03590, AT4G25390, LBD14,
IMPL2, CYP71A20, SIP1, AT5G15845, AT2G31820, AT3G15251, AT1G76870, AT1G12120, AT1G76878, AT2G43945, TSPO, FLR1, AT2G46308, AT1G49610, AT5G53810, CRT1a, HVA22B, AT4G01870, FDH, SPS3F, AT1G62863, AT2G38550, AT4G20040, AT4G12700, KEA2,
AT3G09470, AT4G24200, AT3G15220, AT1G70280, ZIP9, AT1G26771, PAA1, AT5G03995, AT1G64470, CYP71A19, AT1G29785, AT5G19100, AT1G52790, SNRK2.3, AT4G33540, SNL6, BETA-VPE, AT2G36632, AT5G47300, MAKR4, GolS2, AT3G17780, GT72B1, AT2G34190, AT5G10190,
EDA6, MTP11, AT5G40600, AT1G19000, AT3G11405, AT1G78140, AT3G50845, AT1G77370, AT2G38304, AT1G66890, AT5G47290, AT5G37340, AT5G63380, AT1G11010, PRXCA, AT5G08090, AT2G37480, AT2G29510, AT2G29070, CRF5, AT3G54250, AT5G20000, AT1G48210, AGL94, AT4G10480,
AT4G21926, LHCA2, CRF2, AT4G30490, AT4G19925, AT5G41460, AT5G05480, AT1G09470, AT4G27510, AT5G01075, AT1G28530, MYB77, VHA-E3, AT3G54310, AT1G72250, AT1G28540, UGT85A1, PHO2, AT2G37780, AT1G61400, TT7, AT1G74450, AT2G47390, AT5G23470, AT3G59580,
CAC3, AT3G61930, AT1G76220, SD3, AT3G52210, MKK5, GSTF6, AT1G73875, PDF2, PDV1, AT3G59780, PRR9, AT1G23770, AT1G26740, AT4G14900, AT5G28740, AT3G50895, AT1G32410, AT2G42920, SIZ1, AT5G51370, AT5G07810, TT5, STE1, AT1G19490,
AT3G53040, ACHT4, AT2G34810, AT3G14870, CYP707A1, AT5G15750, YLS5, FEI1, FEZ, MAP65-2, AT1G56150, AT4G33890, AT1G31050, IQD31, AT5G22490, AT5G13760, AT3G14595, UBC16, AGL67, MEB2, AT5G14650, AT3G61690, AT1G52800, WRKY35, M10,
BAM7, DPE1, AT1G73050, AT4G12340, AT4G23910, AT5G36960, CPR5, AT1G64140, RLP26, MES5, AT1G02660, AT1G22600, FAS4, AT5G21378, NF-YB3, AT1G48990, PQL3, AT3G19000, AT1G56165, AT3G48810, AT5G17040, AT3G27025, AT3G59200, HAE, RS40,
DGK1, AT1G26220, LPPgamma, OCT5, AT2G45135, UMAMIT40, AT1G02210, SAC9, TMAC2, DSI-1VOC, ERS, IAA20, AT3G57680, AT5G38960, AT1G53110, MYC2, AT2G42560, AT4G25280, AT1G52855, SIS, SQE3, ATAF2, ABCD1, AT4G13590, MGP,
AT4G38700, AT4G23050, AT5G23890, AT1G52710, AT5G66860, BOA, AT2G38660, MGP3, RSZ21, SAUR26, AT5G15948, AT2G01023, AHG1, AT3G51470, AT5G56100, HK5, SAUR36, NdhU, ABCB23, AT3G54150, CYP81H1, AT5G18190, AT3G49440, AT5G42960, AT5G01881,
AT3G60540, HCF244, AT5G53220, AT4G32750, AT5G38200, ATECP31, AT5G61830, AT3G57880, CYP97B3, AT3G53670, AT1G52720, SUC1, AT1G79520, AT1G52950, IRX9-L, NFU1, AT4G10780, AT1G18735, NAS1, ABCC14, CHAT, NAC062, AT3G13277, Hrd1B, RKD5,
AT5G41390, TET4, AT2G32150, AT4G01270, AT5G53270, AT3G06270, SFH12, AT1G02670, TOPP7, AT2G44940, SBPASE, AT1G69480, TIR1, AT3G15940, AT1G14390, AT5G50360, AT5G60010, HSD6, AT1G27330, XTH24, AT4G18692, AT4G17560, AT3G22510, RRF, EDA8,
PGSIP4, AT1G77250, AT2G44970, AT5G16990, BAM1, AT1G35290, AT1G20170, AT1G65000, BTS, AT3G08840, MYB0, AT1G79529, AT5G13400, MIR858a, cPT1, MDAR1, AT3G04250, P5CS1, AT5G51670, AT1G79950, AT5G16200, BEH2, WRKY8, AT3G23570, AT3G14360,
AT3G49307, AT3G12320, SNRK2.7, ADS1, AT1G06923, HAI1, AT1G30640, AT3G06760, ALDH3I1, AT3G51000, AT4G12432, COL5, AT3G14340, AT5G42957, P1R3, ARF16, NF-YC10, CYCD1;1, AT1G68620, ATG6, ASN1, SDN2, AT1G66475, OEP6, AT3G51130,
AT3G44716, BBX30, AT1G19530, CIB1, AT1G56180, AK-HSDH I, AT5G01990, SAG101, AT3G09620, ZAT6, AT1G27700, AT4G12850, AT3G27825, AT1G51540, AT5G49320, AT3G14330, iqd32, AT3G26130, TUB7, AT3G27360, AT5G24970, GCL1, NDPK1, SYP132, AT3G02468,
AT4G36050, AT3G02315, APEM9, IPK2a, AT2G40530, TRFL6, AT2G29170, AT1G75070, P5CR, EDA9, AT3G55780, AT4G23840, AT5G22730, AT1G73660, AT5G14500, AT1G11020, AT2G38000, AT3G05858, UMAMIT23, EMB3135, AT1G21670, AT1G67360, PRP40C, FMO GS-OX3, AT5G42440,
AT3G60910, HA11, SKIP1, AT5G10920, LTP4, AT5G16375, APX3, SAMTL, LBD4, AT1G20875, TAS3b, AT5G25240, AT5G08110, MBD11, AT5G42740, AT5G14140, AT2G42975, AT3G07830, WIP3, AT4G30830, AT5G16500, AT5G11990, AT4G01030, AT2G16230, GAUT7,
IPMI2, PIP5K9, AT2G38820, AT1G69570, OLEO3, AT5G17950, RAB6A, AT4G02370, AT5G66053, AT5G19120, GLIP2, AT2G47780, AGL21, AT1G52990, PI4K GAMMA 1, AT4G02820, AT4G04690, AT3G27416, AT1G11850, ENGase85A, BBX9, ftsh7, AT5G13100, AT2G23110, KAB1,
TPPG, ECP63, AT1G77770, SIR, UGT78D3, AT2G43500, HEMD, MAPR4, AT5G08510, HDA08, EXPA20, AT3G50751, AT3G04360, AT1G04560, HTA7, AT1G07080, AT1G23140, GPX5, ROT4, AT5G27730, TAF14, AT5G09620, AT5G16120, ARA-2, AT1G09750,
AT5G02021, AT5G45630, AT1G14755, AT1G06540, BEH4, AT1G79630, AT5G51812, AT1G01240, AT3G15180, AT3G08890, RLP29, AT1G03520, TUA6, AT2G17600, Lhca6, DAR6, AT3G58060, UVI4-LIKE, RRP41, BGL2, CYP84A4, AT3G56210, PUMP1, VIM2, AT4G16490,
AT5G59080, AT1G19070, AT5G55840, SETH2, RTFL6, AT5G47900, SAG20, AT1G33350, TFIIIA, PRR7, AT4G39985, AT2G41830, AT3G21215, AT5G16410, AT5G48610, LBD10, AT5G39520, AT2G31010, AT2G28780, AT2G21030, AT1G15730
